Organism: Homo sapiens
Source: GenCC gene-disease validity submissions

Genes (2):
- VHL (von Hippel-Lindau tumor suppressor): strong (autosomal recessive, Ambry Genetics)
- BPGM (bisphosphoglycerate mutase): supportive (autosomal recessive, Orphanet) PMID:34440325

Disease: autosomal recessive secondary polycythemia not associated with VHL gene
Identifier: MONDO:0016598
